Organism: Xenopus tropicalis
Source: Alliance of Genome Resources disease annotations
Evidence codes: IEA electronic annotation

Associated genes (1):
- plp1 (proteolipid protein 1): implicated via orthology, IEA based on PLP1 (Hsa), Plp1 (Mmu)

Disease: Pelizaeus-Merzbacher disease
A hypomyelinating leukodystrophy characterized by impaired myelin formation, nystagmus, spastic quadriplegia, ataxia, and developmental delay that has material basis in mutation in the PLP1 gene on chromosome Xq22.
Identifier: DOID:3210
Synonyms: Cockayne Pelizaeus Merzbacher Disease; diffuse familial brain sclerosis; HLD1; hypomyelinating leukodystrophy 1; PMD; sudanophilic leukodystrophy
Parent terms: is a hypomyelinating leukodystrophy; is a X-linked recessive disease
